# acylation

Organism: Homo sapiens
Source: Harmonizome dataset GeneRIF Biological Term Annotations
Set type: biological term
Association: gene-biological term associations from literature-supported statements describing functions of genes
Measurement: association by literature curation

Genes (18):
- ABHD5 (abhydrolase domain containing 5, lysophosphatidic acid acyltransferase)
- ACHE (acetylcholinesterase (Yt blood group))
- BCKDHB (branched chain keto acid dehydrogenase E1 subunit beta)
- C3 (complement C3)
- C5AR2 (complement C5a receptor 2)
- CTSC (cathepsin C)
- DGAT1 (diacylglycerol O-acyltransferase 1)
- DNAJC19 (DnaJ heat shock protein family (Hsp40) member C19)
- GHRL (ghrelin and obestatin prepropeptide)
- GNA12 (G protein subunit alpha 12)
- HRAS (HRas proto-oncogene, GTPase)
- LYPLA1 (lysophospholipase 1)
- NRAS (NRAS proto-oncogene, GTPase)
- PRSS3 (serine protease 3)
- RNF11 (ring finger protein 11)
- SIRT6 (sirtuin 6)
- SP1 (Sp1 transcription factor)
- ZEB2 (zinc finger E-box binding homeobox 2)
